Organism: Homo sapiens
Source: Enrichr library Rummagene signatures
Set type: gene sets mined from supplementary tables of open-access papers
Resource: https://rummagene.com/

Labelled up (25):
CACNA1A, CDH1, CHD5, CSNK1E, EPHA4, ETV1, FRY, FZD10, ID1, KNDC1, LAMB2, LRFN1, NECTIN1, NEK3, NKX6-2, NOTCH1, PACSIN1, SATB2, SDC4, SEMA3B, SEMA4A, SEMA6C, SPRY4, TPTEP2-CSNK1E, UNC5B

Gene set: PMC7192582-elife-57519-supp4.xlsx-Dnttip1 Bound Up neural-HomoSapiens Gene
Study: PMC7192582
